Organism: Homo sapiens
Source: Enrichr library Cancer Cell Line Encyclopedia
Set type: genes highly expressed in a cancer cell line relative to other lines
Resource: https://portals.broadinstitute.org/ccle/home

Genes (55):
- NT5C3A (5'-nucleotidase, cytosolic IIIA)
- PCDHB9 (protocadherin beta 9)
- PPEF2 (protein phosphatase with EF-hand domain 2)
- KCNB1 (potassium voltage-gated channel subfamily B member 1)
- LOC285943
- SEMG1 (semenogelin 1)
- CPLANE1 (ciliogenesis and planar polarity effector complex subunit 1)
- LOC90246 (uncharacterized LOC90246)
- LOC100507642
- DHRS9 (dehydrogenase/reductase 9)
- EPB41L4A-DT (EPB41L4A divergent transcript)
- CYP4Z1 (cytochrome P450 family 4 subfamily Z member 1)
- CPA4 (carboxypeptidase A4)
- PSG5 (pregnancy specific beta-1-glycoprotein 5)
- HSPB3 (heat shock protein family B (small) member 3)
- H2BC17 (H2B clustered histone 17)
- RARRES1 (retinoic acid receptor responder 1)
- PPM1E (protein phosphatase, Mg2+/Mn2+ dependent 1E)
- CP (ceruloplasmin)
- MMUT (methylmalonyl-CoA mutase)
- RNF213 (ring finger protein 213)
- DAPK2 (death associated protein kinase 2)
- BCO2 (beta-carotene oxygenase 2)
- LOC100289251
- ZG16B (zymogen granule protein 16B)
- LOC100507516
- RSAD2 (radical S-adenosyl methionine domain containing 2)
- RIGI (RNA sensor RIG-I)
- ETV7 (ETS variant transcription factor 7)
- SLC15A2 (solute carrier family 15 member 2)
- HERC6 (HECT and RLD domain containing E3 ubiquitin protein ligase family member 6)
- SEMA3F (semaphorin 3F)
- RGS7BP (regulator of G protein signaling 7 binding protein)
- RUNDC3B (RUN domain containing 3B)
- FOSB (FosB proto-oncogene, AP-1 transcription factor subunit)
- MMP28 (matrix metallopeptidase 28)
- FAT2 (FAT atypical cadherin 2)
- ALDH1L1 (aldehyde dehydrogenase 1 family member L1)
- CD14 (CD14 molecule)
- CD1D (CD1d molecule)
- GBP4 (guanylate binding protein 4)
- GBP1P1 (guanylate binding protein 1 pseudogene 1)
- CTNND2 (catenin delta 2)
- EIF2AK2 (eukaryotic translation initiation factor 2 alpha kinase 2)
- ZNFX1 (zinc finger NFX1-type containing 1)
- SHROOM1 (shroom family member 1)
- CCNL1 (cyclin L1)
- IFI44L (interferon induced protein 44 like)
- PURB (purine rich element binding protein B)
- LOC100652951
- CFB (complement factor B)
- TCHH (trichohyalin)
- SRGAP3 (SLIT-ROBO Rho GTPase activating protein 3)
- IDO1 (indoleamine 2,3-dioxygenase 1)
- APOL1 (apolipoprotein L1)

Set: NCIH596 LUNG
